Compounds and their targets, Probes & Drugs
Organism: Homo sapiens
Each line gives the genes, then the name.

CTSB (covalent) -> PD168602
CTSB (covalent) -> PD168605
CTSB (covalent) -> PD168606
CTSB (covalent) -> PD168607
CTSB (covalent) -> PD168608
CTSB (covalent) -> PD168609
CTSB (covalent) -> PD168610
CTSB (covalent) -> PD168612
CTSB (covalent) -> PD168613
CTSB (covalent) -> PD168614
CTSB (covalent) -> PD168616
CTSB (covalent); CTSK (covalent); CTSL (covalent) -> PD140527
CTSB (covalent); MAPT (covalent); YOPH (inhibitor; covalent) -> (ETHENYLSULFONYL)BENZENE
CTSB (covalent; biochemical pActivity 4.84) -> PD134851
CTSB (covalent; biochemical pActivity 4.96) -> PD134859
CTSB (covalent; biochemical pActivity 5.2); CTSL (covalent; biochemical pActivity 6.55); RHODESAIN (biochemical pActivity 7.3) -> PD138266
CTSB (covalent; biochemical pActivity 5.23); CTSL (covalent; biochemical pActivity 4.85) -> PD135106
CTSB (covalent; biochemical pActivity 5.36); CTSL (covalent; biochemical pActivity 4.87) -> PD134855
CTSB (covalent; biochemical pActivity 5.37) -> PD134863
CTSB (covalent; biochemical pActivity 5.38); CTSK (covalent; biochemical pActivity 6.43); CTSL (covalent; biochemical pActivity 5.76) -> PD140523
CTSB (covalent; biochemical pActivity 5.48) -> PD134857
CTSB (covalent; biochemical pActivity 5.82); CTSK (covalent; biochemical pActivity 6.7); CTSL (covalent; biochemical pActivity 6.46) -> PD140603
CTSB (covalent; biochemical pActivity 5.85); CTSL (covalent; biochemical pActivity 4.43); RHODESAIN (covalent; biochemical pActivity 7.1) -> PD136062
CTSB (covalent; biochemical pActivity 6.51); CTSL (covalent; biochemical pActivity 6.7); RHODESAIN (biochemical pActivity 7.52) -> PD138578
CTSB (covalent; biochemical pActivity 6.52); CTSK (covalent; biochemical pActivity 7.7); CTSL (covalent; biochemical pActivity 7.3) -> Cathepsin K inhibitor 6
CTSB (covalent; biochemical pActivity 7.17); CTSL (covalent; biochemical pActivity 7.52); RHODESAIN (biochemical pActivity 8.19) -> PD138582
CTSB (inhibitor); ELANE (inhibitor); PREP (inhibitor) -> poststatin
CTSB (inhibitor; covalent) -> PD195077
CTSB (inhibitor; covalent) -> PD195237
CTSB (inhibitor; covalent) -> PD195544
CTSB (inhibitor; covalent; biochemical pActivity 7.2); CTSS (biochemical pActivity 7.06); CTSL (biochemical pActivity 8.22) -> PD194870
CTSC (biochemical pActivity 5.32) -> PD178391
CTSC (biochemical pActivity 8.7); CTSK (biochemical pActivity 5.55) -> BI-9740
CTSC (biochemical pActivity 8.96) -> Verducatib
CTSC (covalent) -> PD138387
CTSC (covalent) -> PD138391
CTSC (covalent) -> PD138403
CTSC (covalent) -> PD138405
CTSC (covalent) -> PD169602
CTSC (covalent) -> PD169606
